Organism: Homo sapiens
Source: Harmonizome dataset Reactome Pathways
Set type: pathway
Association: protein-pathway associations from curated pathways
Measurement: association by literature curation

Genes (7):
- RAF1 (Raf-1 proto-oncogene, serine/threonine kinase)
- KRAS (KRas proto-oncogene, GTPase)
- NRAS (NRAS proto-oncogene, GTPase)
- YWHAB (tyrosine 3-monooxygenase/tryptophan 5-monooxygenase activation protein beta)
- HRAS (HRas proto-oncogene, GTPase)
- MAP2K2 (mitogen-activated protein kinase kinase 2)
- MAP2K1 (mitogen-activated protein kinase kinase 1)

Set: MEK activation
